Gene list: HS578T
Species: Homo sapiens
Database: Enrichr library NCI-60 Cancer Cell Lines
Set type: genes highly expressed in a cancer cell line relative to other lines
Resource: http://biogps.org/downloads/

Genes (176):
BPNT2, TNFRSF21, SLC28A3, PHTF1, HOMER3, SSR1, FSTL1, PPP1R11, COL1A2, COL3A1, TRAM2, VCL, ZCCHC14, PCYT1A, ASPN, GALNT1, BRD4, MAPRE2, LMF2, ZFPM2, MPRIP, WIZ, ATP2B4, AGTR1, PDE10A,
MVD, EN1, KIRREL1, BMP1, COL13A1, ANGPT1, MXRA8, CALD1, DCN, COX7A1, IKBKB, SERPINH1, EMILIN1, CUTA, POFUT1, MAPK7, OLFML2B, ACTA2, LTBP1, SLC24A3, AMPH, PTN, OLFML3, CLN5, NCAPH2,
COL1A1, COL6A3, MYL9, ITGA8, SORBS3, PHF1, ZSCAN26, TRIM62, TRIOBP, SCN3A, KRT14, SRF, LMOD1, CD248, NCOA2, SULF1, TMEM14A, GPR176, TMEM158, RAB2A, MAPK1, DDAH2, GRIK2, ADGRA2, LEPROT,
FGF5, EHD3, HIC1, COL16A1, WNT5A, COL6A1, KCTD12, GNG12, IGFBP7, ACTG2, CFH, GAS2L1, SHISAL1, ARFGEF1, ARHGEF17, PLCB1, CXCL12, IL6ST, POSTN, FAR2, CDC42EP1, BGN, DVL2, DGKI, FHL1,
CREB3L1, SHROOM2, PCDH7, KALRN, ATP2C1, GNA11, STK17B, DIPK1A, PTGIS, COL6A2, FLRT2, SLC39A7, AP2M1, GLIPR1, CAPZB, DXO, PLA2G2D, RBPMS, ARPC4, SEC61A1, SUN2, HTRA1, PDLIM2, CYP51A1, TNFRSF10D,
LPP, RBFOX2, DOK5, NIPAL2, XPO7, TPM4, MAP4, PRRX1, NOTCH3, ARHGAP35, ANO10, MTMR2, CCN4, MYO10, LOXL2, PLSCR3, FBLN1, PDLIM5, VCPIP1, TIMP3, EHD2, TUBB, SLC6A9, CCDC92, CPA3,
MFAP2, LRRC32, SDC2, CCDC81, COL5A3, WDTC1, PLXNA1, LUM, TWSG1, RYK, FN1, BNIP3L, ACTR2, SQLE, FOXC2, CNN1, KCNK2, TMEM43, PTGER3, SCARA3, TGFBR2, FDFT1, CEMIP, ITGA5, EXT1,
KIAA0513
